Organism: Homo sapiens
Source: Enrichr library TRANSFAC and JASPAR PWMs
Set type: genes with a predicted binding motif of a transcription factor near the promoter
Resource: http://jaspar.genereg.net/html/DOWNLOAD/

Genes (1483):
SEPTIN1 MARCHF10 A4GNT AAAS AAK1 AARSD1 ABCA5 ABCB1 ABCC8 ABHD12 ABL2 ACAD10 ACBD4 ACCSL ACKR2 ACOT6 ACOX1 ACP3 ACP5 ACP6 ACRV1 ACSBG1 ACSM5 ACSS3 ACTG2
ACTL10 ACTL9 ACTRT1 ADAM2 ADAMTS17 ADAMTS7 ADARB1 ADGRG4 ADIPOR1 ADO ADPRHL1 ADRB3 ADSL AEN AFG1L AGO1 AGPAT3 AGR3 AGTRAP AHRR AK3 AKR1B10 AKR1C4 ALAS2 ALDH1A2
ALDOB ALG2 ALKBH2 ALKBH7 ALOX5AP ALPL AMT AMZ1 ANG ANK1 ANKDD1A ANKK1 ANKRD26 ANKRD28 ANKRD29 ANKRD30B ANKRD33 ANKS1B ANO8 ANPEP ANXA2R ANXA6 ANXA7 AP1B1 AP1G1
AP3S2 APC APOBEC3F APOBEC3G APOLD1 APOM APP AQR ARF3 ARF6 ARFGEF2 ARHGAP39 ARHGAP8 ARHGEF3 ARHGEF39 ARL13B ARL14 ARL4D ARMC1 ARMC3 ARSK ASB4 ASF1A ASNSD1 ATF7
ATG9B ATIC ATP2A2 ATP5IF1 ATP5MC1 ATP5MC3 ATP5MF ATP5MF-PTCD1 ATP5MJ ATP6V0E1 ATXN10 ATXN2L AVPR1B B3GALNT2 B3GNT3 BAG6 BAIAP2L1 BAX BCAM BCS1L BEND5 BEND7 BFAR BHLHA15 BIK
BIRC6 BLTP2 BMERB1 BMP3 BRD4 BRME1 BSG BTBD16 BTBD3 BTG4 BTN3A1 BUB1 BUB1B BYSL C10orf90 C12orf57 C12orf60 C12orf71 C12orf76 C1D C1orf174 C1orf226 C1S C2orf68 C5orf58
C6orf132 C9orf43 CAB39 CABYR CACNB2 CACTIN CALHM4 CALM1 CALU CAMKK2 CAPG CAPN1 CAPN3 CAPSL CAPZA2 CARD14 CARF CASP8 CATSPERD CAVIN1 CBARP CBLIF CBS CC2D2B CCAR1
CCDC110 CCDC167 CCDC181 CCDC43 CCDC62 CCDC9B CCL1 CCL4L1 CCL4L2 CCNB1IP1 CCNE1 CCNYL1 CCR9 CCT2 CCT4 CD209 CD300LF CD8A CDAN1 CDC123 CDC25C CDC42 CDC73 CDH1 CDH20
CDK12 CDK20 CDK5RAP1 CDKL2 CDR2L CDSN CEACAM7 CEL CELA2A CELA3B CELF1 CELF6 CENPH CENPP CENPS-CORT CEP57L1 CEP63 CERCAM CERS4 CERS5 CES3 CES5A CFAP251 CFAP57 CFAP90
CFAP91 CFDP1 CFLAR CFP CHCT1 CHIT1 CHRDL1 CHST7 CIDEC CIITA CILK1 CIMIP2A CKAP2 CLCA4 CLCN6 CLDN14 CLDN15 CLDN2 CLEC12B CLEC4C CLK3 CLRN1 CLTB CMBL CMC2
CMPK2 CNEP1R1 CNKSR1 CNN2 CNPY2 CNPY4 CNR2 CNRIP1 COASY COG2 COG4 COIL COL4A6 COL8A2 COMMD2 COMMD3 COMMD3-BMI1 COMMD4 COPS7B COPZ2 COQ6 CORO2A CORO7 CORO7-PAM16 COX5A
COX6B1 COX7A1 COXFA4L3 CPAP CPB2 CPEB3 CPN1 CPS1 CPSF7 CRABP1 CREB3L3 CREG2 CREM CRKL CRNKL1 CRYAA CRYBA2 CRYBB3 CRYGD CSNK1G1 CSNK1G3 CST1 CSTL1 CTHRC1 CTNNA3
CTRB2 CTSV CTSW CTTN CUL5 CUX2 CXXC1 CYBRD1 CYP20A1 CYP24A1 CYP2E1 DACH2 DAO DAOA DBR1 DCAKD DCBLD2 DCLRE1A DCPS DCST1 DCTN5 DDIT3 DDX19B DDX27 DDX46
DDX55 DECR2 DENND1C DENND6B DEPDC5 DGAT2L6 DHFR DHTKD1 DHX16 DKKL1 DLC1 DLEU7 DLG3 DMD DMKN DMRT3 DMRTB1 DNAAF8 DNAH12 DNAJB13 DNAJC18 DNAL1 DOC2A DPCD DPF1
DPF2 DPH3P1 DPH5 DPH7 DPM2 DRAM1 DRC11 DRG2 DRICH1 DTYMK DUSP13B DUSP26 DVL3 DYNC1I1 DYNC1I2 DZIP3 E2F7 ECH1 ECHDC1 ECSCR EDN1 EDN3 EED EHMT2 EIF2B3
EIF2D EIF4EBP1 EIF4EBP3 EIF4G2 ELAC1 ELAC2 ELF3 ELK1 ELK4 ELL ELOB EMC4 EMCN EML2 EMP3 ENOX1 EPCAM EPHA1 EQTN ERI2 ERVV-2 ESPL1 ESS2 ETNK1 ETV3L
EXOSC10 EYA3 EYS EZH1 EZR F7 FABP2 FAM107A FAM114A1 FAM149A FAM153A FAM209A FAM241B FAM47B FAM53C FAM9A FAM9B FAM9C FANCI FBH1 FBLN2 FBLN5 FBP1 FBXO24 FBXO32
FBXO7 FBXW8 FCER1G FCHO1 FECH FERMT3 FGFBP2 FGFR4 FGR FHIP2B FIP1L1 FKBP2 FKBP8 FKBPL FLJ22184 FN3K FNDC1 FNDC3B FOXM1 FRRS1 FSAF1 FTSJ1 FUBP1 FUCA1 FURIN
FXYD1 FYB2 FZR1 GAA GABRA4 GABRG2 GAGE1 GAGE7 GAGE8 GALK2 GALNT3 GALNT4 GALNT5 GALNT8 GALT GAMT GARIN5B GARRE1 GAS1 GAS2 GAS7 GBA1 GBF1 GBP4 GCFC2
GCK GCM2 GHDC GINS3 GIP GIPC1 GJD3 GLI2 GLIPR2 GLIS2 GLS2 GLTPD2 GMEB1 GMFG GNAO1 GNE GNG11 GNL2 GNLY GNMT GNPTAB GNS GOLGA1 GOLGA3 GOLGA6L6
GOLGA7 GOLM2 GOLT1A GP1BA GPAA1 GPC6 GPI GPKOW GPM6B GPR137 GPR34 GPR75 GPR75-ASB3 GPR84 GPR85 GPRC5A GPSM2 GRB2 GRHPR GRIP1 GSDME GSE1 GSG1 GSK3A GSN
GSPT1 GSR GTF2F2 GTF3C3 GTPBP3 GUCD1 GZMH H1-5 H2AZ2 HADHB HAPSTR1 HARS2 HAUS4 HAVCR1 HAX1 HCAR1 HCAR2 HCAR3 HDAC9 HDGF HDX HEPH HERPUD1 HID1 HIF3A
HIP1 HLTF HMGCL HMGXB4 HMOX1 HNRNPA1 HNRNPL HPF1 HPS4 HPS5 HS3ST3A1 HSD17B6 HSPA1B HSPA2 HSPA4L HSPA6 HSPA9 HSPB1 HSPB3 HSPBP1 HTR1F ICA1L ICAM3 ICE2 ICOS
IDH2 IDO1 IFNA1 IFNW1 IFT88 IGSF1 IGSF9 IKZF2 IL11 IL16 IL19 IL1RN IL21R IL26 IL33R IL3RA IL4I1 IL5RA IL9R INSL5 INTS10 IQGAP2 IRAG2 IRAK3 ISYNA1
ITGA7 ITGAL ITLN1 ITLN2 ITPR3 ITPRIPL1 ITPRIPL2 IVD IZUMO1 IZUMO4 JADE3 JAM2 JMJD1C JPT1 JTB KANK2 KANSL1 KASH5 KAZN KCNE1 KCNJ9 KCTD1 KDELR2 KEAP1 KHDC3L
KIAA1671 KIF17 KIF1A KIF24 KIFAP3 KIZ KLF9 KLHL11 KLHL13 KLHL15 KLHL31 KLHL9 KLK11 KLK12 KLK9 KLRC1 KLRD1 KLRF1 KLRG1 KRT34 KRT74 KRTAP17-1 KRTAP5-4 LAMA2 LAMP3
LAMTOR4 LAMTOR5 LANCL1 LARGE2 LARP4 LCN15 LCN6 LCOR LCORL LCT LCTL LDB2 LEF1 LEPROTL1 LETMD1 LGALS8 LGI4 LIMK2 LIN7B LMAN2L LMNA LOC100129636 LOC100132396 LOC100329135 LOC391322
LOC644538 LOC647589 LOC729020 LOC730755 LOX LPP LRCH3 LRIG2 LRP10 LRRC10 LRRC34 LRRC3B LRRIQ1 LSM1 LST1 LURAP1L LYPD4 MAD1L1 MAML2 MAN2A2 MANSC1 MAP1LC3C MAP2 MAP3K10 MAP3K6
MAPK1 MAPK10 MAPK3 MAPK4 MARVELD2 MAST4 MATN2 MBD6 MBLAC2 MBTPS1 MCAT MCF2L MCFD2 MCRIP1 MCTP2 MDGA2 MED15 MED25 MED27 MEN1 MESD METTL1 METTL21A METTL3 MEX3C
MFAP5 MFF MGA MGAT3 MGAT4B MICU1 MID1 MID1IP1 MIEN1 MINDY1 MINDY2 MINK1 MIPOL1 MLEC MLLT10 MMP1 MMP25 MMP26 MMP3 MMS22L MNAT1 MORC3 MORN5 MOSPD3 MPP2
MRNIP MRPL10 MRPL4 MRPL44 MRPL47 MRPS18A MRPS18C MRPS25 MRPS30 MRPS31 MRPS35 MS4A13 MS4A6A MSN MTFR1L MTMR10 MTUS1 MUC20 MVB12B MXD1 MYADM MYL10 MYL4 MYNN NAA38
NAALAD2 NAGLU NANS NAPSA NBEAL2 NCAM1 NCEH1 NCLN NCOA6 NDEL1 NDFIP2 NDUFAF4 NDUFB8 NEDD4L NEFM NEK4 NEU1 NEXMIF NF2 NFAT5 NGB NGFR NHS NICN1 NIF3L1
NIT2 NKAIN2 NKAPD1 NME4 NME5 NME9 NOP2 NOS1AP NOSTRIN NOTCH3 NOTO NPFFR2 NPLOC4 NPS NR1D1 NR1I2 NR1I3 NR2C2AP NRAS NRG2 NSD2 NSF NT5C3A NUCB2 NUDC
NUDCD1 NUDT3 NUF2 OAZ1 OCIAD2 ODAD1 ODAD3 OGDH OGFOD2 OGFOD3 OIP5 OLR1 OPN4 OR2C1 OR2L13 OR7A5 ORAI2 ORM1 OSBPL9 OSTM1 OTOA OTUD3 OXCT1 P2RY8 P3H2
PAAF1 PABIR3 PABPC1L PABPC3 PACS2 PADI4 PAGE5 PAH PAK4 PAK6 PAM PAQR3 PARG PARP2 PATL1 PAX5 PAXBP1 PCDH9 PCDHGA8 PCF11 PDCD6IP PDE4C PDGFC PDHB PDIA3
PDP2 PDXP PEF1 PEG10 PEX16 PGAP1 PGCKA1 PGD PGS1 PHACTR2 PHETA1 PHF10 PHF11 PHF21B PIGB PIGO PIGU PIK3CD PIP4K2B PIP5K1A PIP5KL1 PIPOX PITX2 PIWIL4 PJA2
PKHD1L1 PKIG PKM PLAAT3 PLAAT4 PLAC8 PLAUR PLCB4 PLCG2 PLCXD2 PLD5 PLEK2 PLEKHG5 PLEKHG7 PLEKHM2 PLEKHS1 PLET1 PLIN2 PLPPR3 PLSCR2 PLXDC1 PMP2 PMS2 PMVK PNMA8B
PNRC2 POC1B POC5 POLD2 POLDIP2 POLQ POLR1E POLR2J POLR3A POMC POMGNT2 POU2F1 PPAN-P2RY11 PPCDC PPIAL4E PPP1CA PPP1R12C PPP1R13L PPP1R36 PPP2R1B PPP2R2A PPP2R2B PPP2R5C PPP3CA PRDM14
PRDM15 PRDM8 PRKCSH PRLR PRM1 PRMT3 PRMT5 PRMT6 PROCA1 PRPF39 PRPS1 PRPS2 PRR16 PRR23C PRRT4 PRSS58 PRSS8 PRUNE1 PSAP PSAT1 PSD3 PSMA1 PSMA8 PSMB1 PSMB4
PSMB5 PSMC4 PSMD1 PSMD12 PTBP3 PTGDR2 PTGFRN PTP4A1 PTPMT1 PTPRD PTPRG PTPRH PTPRK PTPRU PUM2 PUS7 PXK PYCARD QNG1 RAB11B RAB37 RAB38 RAB3GAP2 RAB5IF RABGAP1
RAC1 RACGAP1 RAD17 RAD51B RAD9A RALGPS1 RALYL RAMAC RANGAP1 RANGRF RARS1 RASAL3 RASGRP3 RASL10A RBM20 RBMS2 RC3H1 RDH10 RDH13 RDH8 RDM1 RECQL5 REP15 REX1BD RFC1
RFC4 RFC5 RFTN1 RFWD3 RFX6 RGMB RGN RGR RGS6 RHBG RHOV RIDA RIOK1 RIPOR1 RNASE12 RNASE4 RNASE9 RNASEH2B RNF10 RNF111 RNF115 RNF125 RNF126 RNF145 RNF216
RNF4 ROR1 ROS1 RPA4 RPAP2 RPL11 RPL13 RPL36A RPL3L RPP30 RPS11 RPS16 RPS20 RPS21 RPS24 RPS6KA1 RPS8 RPS9 RRM1 RRN3 RRP12 RRP15 RTBDN RTF1 RTN3
RUFY3 RUNX1T1 RUNX2 RWDD4 S100A11 S100Z SAMD13 SAMD7 SAMD8 SAMD9L SASH1 SAXO4 SAXO5 SBF1 SBNO2 SCAND3 SCAP SCARA3 SCD5 SCEL SCG3 SCGB3A1 SCLT1 SCML1 SCRN3
SDCBP2 SEC13 SEC14L2 SELENOI SELENOM SEM1 SEMA4F SEMG2 SENP6 SEPHS2 SERPINB3 SERPINB4 SERPINC1 SERPINE1 SERPINF1 SERTAD3 SESN2 SETDB1 SF3A3 SFTPC SGCG SGF29 SGK1 SH2D1B SH2D5
SHBG SHE SHISAL2A SHLD1 SHMT1 SHOC1 SHPK SHTN1 SIAH2 SIGLEC10 SIGLEC7 SIN3A SIPA1L1 SIRT2 SIRT4 SIRT5 SKA3 SLAIN1 SLAIN2 SLAMF7 SLC11A1 SLC11A2 SLC12A4 SLC12A8 SLC13A5
SLC17A4 SLC20A1 SLC24A5 SLC25A14 SLC25A19 SLC25A25 SLC25A45 SLC26A10P SLC27A3 SLC2A14 SLC30A10 SLC30A2 SLC30A5 SLC30A7 SLC35A3 SLC35E4 SLC35G2 SLC35G3 SLC36A2 SLC37A3 SLC38A12 SLC38A9 SLC4A8 SLC52A1 SLC5A4
SLC60A2 SLC6A7 SLCO2B1 SLFN14 SLIRP-OT1 SLIT3 SMAGP SMARCA4 SMARCA5 SMIM19 SMN1 SMN2 SNAPC1 SNAPIN SNIP1 SNRNP40 SNRPN SNU13 SNX27 SNX31 SORBS2 SP110 SPACA5 SPARC SPATA24
SPATA31G1 SPATA4 SPATA9 SPCS2 SPCS3 SPDL1 SPDYE2B SPDYE3 SPEM2 SPIN2A SPON2 SPP1 SPTY2D1 SRPRB SRPX SRSF5 SRSF9 SSX4 SSX4B ST3GAL2 ST3GAL6 ST6GAL1 STARD10 STARD3 STATH
STIP1 SULF1 SULT1A1 SULT2B1 SULT4A1 SUMO1 SUN2 SUSD1 SUZ12 SVIL SYAP1 SYN3 SYNE1 SYNGR2 SYNPO SYNPO2L SYNRG TAF1 TAF1C TAF7 TAF9 TAGAP TAMM41 TANGO6 TAP2
TAX1BP1 TBCC TBP TCEA2 TCF12 TCP11 TCP11L1 TDRD1 TEAD2 TEDDM1 TENT5D TERF1 TES TESC TESMIN TEX44 TFAP4 TFDP2 TFF3 TFPT THAP3 THOC3 TIA1 TIMP2 TINAGL1
TIPE2 TIPIN TIPRL TLCD3A TLCD4 TLR8 TM9SF2 TMBIM1 TMC5 TMCO1 TMED2 TMED3 TMEM115 TMEM120B TMEM126A TMEM132D TMEM134 TMEM144 TMEM161B TMEM177 TMEM182 TMEM200C TMEM263 TMEM39B TMEM70
TMEM94 TMF1 TMOD1 TMPRSS11BNL TMPRSS11F TNFSF11 TOE1 TOGARAM1 TOM1 TOR1B TP53AIP1 TP63 TPCN1 TPD52L2 TPGS1 TRAP1 TRARG1 TRDN TRIAP1 TRIM14 TRIM16L TRIM22 TRIM24 TRIM33 TRIM48
TRIM66 TRIM68 TRMT61A TRNAU1AP TRPC4AP TRPC6 TRPS1 TSGA10 TSLIG3B TSPAN15 TSPYL6 TTLL13 TTR TUSC2 TXNDC9 TXNRD1 UBA2 UBA7 UBALD2 UBAP2L UBE2D1 UBE2D3 UBE2E3 UBE2K UBE2O
UBL4B UBXN6 UCHL1 UFC1 UGGT2 ULK2 UNC13B UNC93B1 UNG UPK3B UPK3BL1 UPP1 UQCR10 UQCRHL USP14 USP16 USP2 USP42 USP48 UTP14A UTP3 VAMP5 VASP VAV3 VDAC1
VDAC3 VEZT VGLL1 VGLL4 VHLL VMO1 VMP1 VPS37B VPS4A VPS4B VSIG10 VTCN1 VWC2 WASF2 WDR20 WDR5 WDR54 WDR70 WDSUB1 WIPF1 XCR1 XPNPEP1 XPO6 YBX2 YEATS4
YIF1B YPEL5 YY1AP1 ZAN ZAR1L ZBTB3 ZBTB43 ZBTB8A ZC2HC1C ZC3H12B ZC4H2 ZDHHC19 ZDHHC20 ZFAND2A ZFHX2 ZFP3 ZFP69B ZFYVE26 ZG16 ZGLP1 ZKSCAN4 ZMAT2 ZMAT5 ZNF10 ZNF12
ZNF143 ZNF146 ZNF157 ZNF189 ZNF225 ZNF227 ZNF239 ZNF24 ZNF257 ZNF260 ZNF266 ZNF30 ZNF311 ZNF320 ZNF331 ZNF337 ZNF354B ZNF394 ZNF41 ZNF414 ZNF418 ZNF425 ZNF44 ZNF441 ZNF461
ZNF48 ZNF529 ZNF536 ZNF555 ZNF557 ZNF569 ZNF570 ZNF571 ZNF579 ZNF585B ZNF589 ZNF606 ZNF611 ZNF615 ZNF621 ZNF623 ZNF655 ZNF688 ZNF70 ZNF706 ZNF761 ZNF764 ZNF790 ZNF791 ZNF799
ZNF808 ZNF814 ZNF844 ZNF845 ZP3 ZPBP ZRANB1 ZSCAN4

Gene set: FOXJ1 (human)
